# 17-alpha-Hydroxyprogesterone

Organism: Homo sapiens
Source: Harmonizome dataset CTD Gene-Chemical Interactions
Set type: chemical
Association: gene-chemical associations by manual literature curation
Measurement: association by literature curation

A 17alpha-hydroxy steroid that is the 17alpha-hydroxy derivative of progesterone. (Chemical Entities of Biological Interest Ontology, CHEBI_17252)

Genes (8):
- AR (androgen receptor)
- CYP11A1 (cytochrome P450 family 11 subfamily A member 1)
- CYP17A1 (cytochrome P450 family 17 subfamily A member 1)
- CYP21A2 (cytochrome P450 family 21 subfamily A member 2)
- NR3C1 (nuclear receptor subfamily 3 group C member 1)
- PGR (progesterone receptor)
- SLC22A2 (solute carrier family 22 member 2)
- TNF (tumor necrosis factor)

Link: http://ctdbase.org/detail.go?type=chem&acc=D019326
